GO term: endoplasmic reticulum signal sequence receptor activity
Species: Saccharomyces cerevisiae S288C
Database: Gene Ontology annotations
Description: Binding to an endoplasmic reticulum signal peptide, a short stretch of amino acids found in a protein that acts as a signal to localize the protein to the endoplasmic reticulum.
Identifier: GO:0030942
Synonyms: ER signal peptide binding
Parent terms: is a signal sequence receptor activity
Aspect: molecular function
Evidence codes: IBA biological aspect of ancestor; IEA electronic annotation

Genes annotated directly (3):
- SRP68 (signal recognition particle subunit SRP68): enables, IEA
- SRP14 (RNA-binding signal recognition particle subunit SRP14): enables, IEA
- SRP54 (RNA-binding signal recognition particle subunit SRP54): enables, IBA
